GO term: DNA ligase activity
Species: Dictyostelium discoideum
Database: Gene Ontology annotations
Description: Catalysis of the formation of a phosphodiester bond between the 3'-hydroxyl group at the end of one DNA chain and the 5'-phosphate group at the end of another. This reaction requires an energy source such as ATP or NAD+.
Identifier: GO:0003909
Parent terms: is a ligase activity, forming phosphoric ester bonds; is a catalytic activity, acting on DNA
Child terms with annotated genes: DNA ligase (ATP) activity (4); DNA ligase (NAD+) activity (1)
Aspect: molecular function
Evidence codes: IEA electronic annotation

Genes annotated directly (2):
- lig1 (DNA ligase I): enables, IEA
- lig3 (BRCT domain-containing protein): enables, IEA

Further genes annotated to more specific terms (3):
- lig4 (BRCT domain-containing protein)
- DDB_G0282299 (BRCT domain-containing protein)
- DDB_G0291872 (PARP-type zinc finger-containing protein)
